Transcription factor: ZFP36 (ZFP36 zinc finger CCCH-type) (part 2 of 3)
Species: Homo sapiens
Database: TFLink, small- and large-scale evidence

Targets, continued:
GHDC, YPEL3, PMAIP1, GCN1, HNRNPA0, RPL27, CCNJL, PRMT3, NCAPG2, H2BC3, TMC7, CBX3, TLCD3B, SDC1, ICAM4, UROS, JDP2, EPS8, DAZAP1, SERINC5, IL10RA, SCRIB, RELT, PCNX1, NAB2,
PSMG4, TMEM191C, C19orf53, RTTN, TJP2, UXT, PHF20, GBA1, CLVS2, TIPARP, TRAPPC8, BORA, ALDH3B1, SDR42E1, HRH3, RIPOR2, RBCK1, ZBBX, GPSM3, PLD6, STRN3, POLR3K, CAPN12, NKX2-1, CCNB1,
PDE6D, GDF7, RHOBTB2, ADGRE5, SH3BP5, COX6A1, MECOM, TAGAP, EML1, LRP3, VPS37C, MLX, TMEM254, KMT5B, LRIG2, TXNL4A, TBCK, ANO10, EVA1B, GUCD1, P2RX4, ABCA2, PAIP2B, BICD2, C5orf22,
SLC50A1, SOWAHD, ZMYM6, VPS39, SBF2, CHKA, PALMD, CDCA5, ATP11B, PFN1, CARD10, DTWD2, SPATA17, CBFA2T3, LUC7L3, DCP1A, BACH1, KRI1, SRXN1, TRIM44, RNF185, TOR4A, MRPL21, VANGL1, ZNRF4,
EIF4G2, HMGN4, OAT, CYP46A1, ERCC6L2, MIGA1, FGFR1, PHC2, ONECUT3, FAT2, TUBA4A, CBY3, ZNF18, ZFYVE26, BATF3, PSMB1, ARID2, PSMA5, DSCAML1, GPR132, FNBP4, CCNE1, RORC, WDR87, ZNF580,
EBF1, B3GNT3, RIBC1, DGKQ, ADAMTS1, ELP1, BTG1, SNRNP70, SYT11, UBA52, LINC02898, CFAP184, NDUFA13, MRPS10, UQCC1, TAF1B, PPHLN1, ABLIM3, PPIA, REXO5, BAHCC1, YWHAH, FLI1, BRWD1, AP1S1,
ZKSCAN4, RMND1, MROH7, BSDC1, TENT4A, CKS2, RAB4B, ANKLE1, CA13, RUFY3, AURKA, SLC9A5, TRIO, C11orf24, BUB1, SPINT2, UBL3, PSMB3, ISOC2, PPP2R5A, CACNB1, ZNF584, HECTD1, PRDM16, CGB1,
AUNIP, PLEKHF1, YOD1, SLC41A2, CHERP, INPP5E, GADL1, FDXACB1, HDAC3, CFAP206, NOXA1, CHMP2A, MET, ZNF587B, SMIM7, EEFSEC, RPS15, MICU2, TAP1, MAP3K11, TAF2, SLC35E3, NAPEPLD, EXOSC9, CDC42EP4,
ANAPC5, RNF208, FRA10AC1, HIF1A, TRMT61B, DPP4, SOS1, IGFL4, SSH3, C17orf75, EIF3L, AKAP1, TPR, HAPLN2, PDIA5, PTGES3L, PPT2, SMIM29, SWAP70, PPP4R3A, SETD1A, BAHD1, PLA1A, ALKBH3, MAN1C1,
RAB6A, PSMB4, TAF6, RAG1, CSAG1, SYP, EHMT1, ATAD3A, COPZ1, SMPD4, ATP13A1, THTPA, NAXE, RNF220, AURKB, SERP1, NKD2, TNFRSF10A, LRRC56, MBTPS1, ST3GAL1, LTBP4, ERMARD, FUT7, AAMP,
CCL22, OLFM2, TST, POGLUT2, IFT38, DNAJB6, RIC8B, NTPCR, CALM2, IDH1, STK26, ZNF536, NFU1, PCBD2, SLCO4A1, STARD10, ZBTB17, BCAR1, OGT, MB21D2, INTS1, CBFB, VAV3, DUSP13B, SLC13A3,
APPL1, POLH, ST8SIA4, GZF1, RUVBL2, PLCB2, LLPH, WDR45, DAGLB, HSPG2, SCAF11, EFHC1, RASA2, STK4, ADGRG1, KIF4A, COPS7B, GPN3, ING1, AP5B1, DOCK2, SLC35A5, WDR55, RAB3D, LCE3A,
NUP210, CFAP68, NDEL1, GAR1, FAM234A, TNFAIP2, STARD4, TUBB4B, HUWE1, ALKBH6, FRG1, CD7, CCNI2, METTL5, MIF4GD, EYA3, PTBP1, TEFM, PDXDC1, FRAT2, MTCL1, NOX5, IGHV3-48, CLTC, CLUH,
PRICKLE4, ZNF654, FHOD1, METTL26, HSP90AB1, MYO18B, KCTD19, SENP3-EIF4A1, ORC2, RNH1, NFKBIE, LETM1, HIVEP2, TRIR, ZNF133, GNAS, ABHD10, RAD9A, COP1, SPCS2, PAWR, ADGRD1, WDFY4, PARD3, INO80B-WBP1,
OSBPL3, CTSC, JUND, SNRPD2, AZIN2, ATP6V1G1, TP53BP1, TIPIN, FKBP8, FNDC8, CTNNAL1, MAD2L1, RPS6KC1, SLC68A1, OSBPL8, FAXDC2, ASB2, TK2, MLLT1, RTP4, DCUN1D3, C20orf203, EIF3G, TMEM70, CTBP2,
PTOV1, SPRYD3, CILP2, FBXO31, ZRANB2, EIF1B, LETMD1, USF3, UBASH3A, LPGAT1, STAM2, NOL9, TRNAU1AP, RASSF5, H2AC11, JRKL, GH1, GPAT4, IL20, SH2D2A, CCNL1, ZNF33A, SCRN3, MS4A14, WSCD2,
SLC25A36, ACOX3, DNM1, ST6GALNAC6, ASAH1, ZDHHC16, BCLAF1, EHD2, ABR, CFAP418, TOMM20, SACK1B, GARNL3, METTL25, PAXX, PDS5B, NARS1, FGFRL1, USP47, NAV2, KIF11, SLC38A2, EFHC2, BRF2, FN1,
ZFPM1, SPPL2B, SLC2A2, ARID3A, MAGOH, NT5C3B, CMTR2, SPOP, USP21, CNTNAP1, CYP4F12, NASP, MTCL2, SELENOH, APOB, ARMC6, DNAH11, WHRN, ZNF385A, WNT1, LRRC1, SLC39A14, PIGL, CDCA2, HS1BP3,
SORBS3, STRIP1, VPS50, LEPROT, CMC1, REV1, VPS51, MAML3, VAPA, SPN, PMEPA1, GGT1, LOXL4, EP300, NDRG1, LIMK2, IRF3, HNRNPM, MVK, SDAD1, PIGZ, BLCAP, RAB20, LOXL1, MCM5,
DGKA, TMPPE, HSD17B12, TNNT2, SREBF1, ZNF48, ADAM22, PPP4R2, WDFY3, NAA16, SYT5, WDR5, SMCHD1, SPIN3, EIF2A, ERLIN2, USP42, SLC25A25, C19orf25, POP7, SSR2, AARS2, G6PC3, MARCHF2, USP9X,
CC2D2B, SHKBP1, NOL8, ZZEF1, FUCA1, SPINDOC, UGGT1, ZNF669, PDCD4, DNAAF6, PITPNB, CERS5, GADD45A, POU2AF1, OS9, PXN, MAPK1, CNOT9, ITSN2, CHST13, MIEF1, XXYLT1, HOXC5, EFL1, NDUFA3,
ARPC5, DDX31, BUD13, GMPPA, EXPH5, TP53BP2, COX6B1, MMADHC, HAUS5, CCDC137, PLCXD1, SLC2A1, GSTZ1, NEU1, PTMA, ZBED8L, DIAPH1, MEAF6, ACP5, PSMB5, CSTF3, PTPN4, CPEB4, ZNF45, AP2S1,
ING4, ZSWIM7, TBCCD1, CRABP2, NQO2, PRPF39, POU6F2, CTCF, SYNJ1, CEBPB, ZNF501, CILK1, ZBTB43, DYNLT2B, CAPN2, VRTN, NUDT8, MMP28, PRKCSH, WIZ, COL1A1, TAPBP, PHF1, SYT6, SIT1,
FAM193A, RBM19, C11orf86, GANC, RIOK3, ZNF548, IQGAP1, PRPF6, DNAJC27, PFAS, PYROXD2, GAPVD1, MKRN3, NSDHL, TMEM9, SLTM, BCCIP, SNAI3, ITGB3BP, ISG15, RPS17, NCCRP1, PABPC1L, EXD2, TMPRSS13,
SRCIN1, DNAJC8, PLCG2, PWWP3A, SMPD2, CXCR3, MON2, DUSP5, SUSD1, PDS5A, SACK1G, C19orf47, NR1D2, SLC39A13, PYCR1, RPL35A, ATIC, EMD, ACADS, PGBD4, RBM23, TNFRSF17, ADARB2, INTS11, CGAS,
LOC400499, KDM5C, CHST7, UCP2, MAGT1, NMRK2, TSNAX, RELA, ZNF821, LOC102723971, HMCES, ABHD13, SPAG4, SEC24B, RPL32, KCNMB4, NOTUM, KRT4, EDARADD, TFRC, NOL4L, ERG, SEMA6B, PRELID3B, CD19,
TMEM8B, RPS19, FLII, LRG1, COG6, NUDT4B, NOL3, ELOVL1, THAP5, ARMH1, PRR16, GINM1, ACAA1, USP7, ZNF362, PCNP, CDS2, ZNF142, ST13, GMFB, ATP13A4, CRHR1, PKIA, WDR18, NRSN2,
ALDH3B2, TANC2, PSMG2, RRP1B, CBX1, HNRNPUL2, VKORC1, LMNA, RNF38, GEMIN7, PNPLA1, ARPIN, BCAP29, AKAP8, CHRNA7, PRR14L, ARSL, DNAJC21, RTF1, PPP6R1, PIGY, MRPS23, FZR1, DGCR6L, UTS2B,
SDK2, LRWD1, SYNJ2, SP1, PNO1, KYAT1, CDHR1, PDXP, ITIH1, ACOT11, MRPL30, HLA-DMA, TNFAIP3, SNAP47, CHP1, C16orf46, CYP3A5, ABI1, CNKSR1, CNP, FOXN4, CCDC85C, QRICH1, RNF151, ZNF445,
LRRC8A, CHFR, TICAM1, AIP, TOMM6, MTIF2, VDAC3, SFRP5, BAZ1B, BLOC1S4, ZFP91, TMEM164, TSNARE1, ARF3, TXNIP, MDS2, FOLR1, TBCD, ZNF791, BCAT2, VDAC1, TIMM29, GUF1, PLAAT3, ZC3H10,
ZNF77, EDC4, DUSP7, PRKCH, FXYD3, PTEN, RNF213, PDCL3, FASTKD5, SFTA2, RAP1GDS1, NAPG, ZNF598, TSPAN10, EFNB1, PPAN, NFKBIZ, NSL1, ZNF224, C5orf47, TBC1D10A, BNIP1, AKAP11, DBNDD1, OXSR1,
INF2, NARS2, ZNF10, HSF2BP, TRIM41, SCN9A, LNPEP, PDGFRA, EGR3, B4GAT1, ATP5MJ, CAND1, MEIS2, FAM162A, DIPK1A, LRCH1, MGAT5B, PSME3, THRAP3, VAC14, MORN1, KLHL12, SNTA1, GABPA, SATB2,
ACER2, HAUS8, FNDC5, RIOK1, ANKRD6, STAT1, LYSET, MATK, MRPL11, TFAM, UBA6, P4HB, COG2, TTLL9, COG7, TMEM147, CLIP2, PSAP, C2, ETV6, CSNK2A2, HHEX, IMPA2, ATP6AP1L, TAOK3,
CACNA2D1, PRELID3A, SERTAD3, ZNF841, HSPA4, CTSB, S100A2, HMSD, KRT222, ALKBH7, GON4L, SENP7, ATRAID, SDHAF3, SLC18B1, CHST11, LY6G6D, LARP1B, ZNF589, LPCAT3, OR2H2, CD9, MRPL35, CASKIN2, SYNC,
MVB12A, PRKCE, TLE2, ASXL2, SF3B3, KSR1, GOLPH3L, CCT7, HOXA13, SNF8, MPHOSPH10, BET1L, NDOR1, FOXL1, CTSH, TNIP1, PISD, TRAJ35, PREB, MEGF6, ARK2N, COPZ2, RIPOR3, TAMM41, SAMD3,
MIX23, GNPTG, ADAMTS7, H1-3, LZTFL1, ZBTB22, ELP6, TAS1R1, EAF1, PYM1, CEBPE, SIRAL2, PDLIM5, TMCO6, MSLNL, LINGO1, TNFRSF1B, CARINH, TRIM62, RFXANK, CYP4V2, RNF114, NFATC4, MBD3L1, SUPT7L,
DUSP1, STAT2, ZDHHC8, RUFY1, CPA6, SS18L1, NCOA4, PARN, PLSCR1, RPS14, LAS1L, UTP3, PIGP, DENND4B, C9orf85, SLC35B2, GCC2, SEC14L5, SCFD1, LSG1, TMPRSS11F, RHEB, DMRTA2, ALDH7A1, SAXO6,
SH3RF3, ATXN1L, RBMXL1, PIGB, HMCN2, TMEM260, TJP3, TRNT1, GMNN, DVL2, FGD4, ZNF699, CIB3, DNAH12, CSHL1, EIF2B2, ZNF770, RPL26L1, CD59, PTPRCAP, G3BP1, ETFB, ZNF230, SVIL, UBE2I,
CDK7, PIK3R1, PPP1R8, NCK1, EID2B, SNRNP40, COG1, LIG1, FIBCD1, IRF5, SH2D6, MTCH1, FAAP24, MRPL28, PSCA, KATNBL1, ECHDC2, SELENOS, LPIN1, ATP11A, TIGD4, PSMC6, HSBP1, HPN, MS4A15,
SMU1, KCNH1, IL4R, HIP1, C20orf144, MEF2B, LRP12, ZNF256, TAF8, ADAMTS3, GNGT2, CPNE1, ZMPSTE24, CYTH4, ZNF567, CACNG1, SLC5A10, TCEAL1, RPL35, TMEM41A, GP6, NOB1, TIAL1, TMEM14A, SART1,
ARMC1, MBD1, CLEC17A, DLST, SEC23IP, TMEM64, PDZD2, SLC26A6, KPNB1, SLC60A1, PTGES3, RPS9, DDHD1, SLC6A6, FNBP1L, APOBEC3H, PNPLA4, RALA, MUC17, OTUB2, MTMR4, MTMR14, RNF13, PKP3, PPP2R5B,
UPF1, ASIC3, SIPA1L1, NCAPH, MAP3K13, SLC27A5, CYP4B1, IFI16, DPEP2, KLHDC9, CIAPIN1, EHD4, TOGARAM2, GOLPH3, GIPR, CDC26, TACO1, COG4, IL5RA, PITPNM1, ZBTB45, SNTB2, ALG5, BICDL2, TRAJ46,
VWA3B, SRD5A1, ADAMTS2, CCDC71, MEF2D, KRABD5, NKTR, HERC3, COX5A, STEAP3, MKNK2, GATAD2B, GLB1L, HSPA6, NBR1, RREB1, BBS1, ZFP69, WIPI1, ASB7, CUL5, MBD6, DROSHA, ZNF804B, RAD51AP2,
AMDHD2, MGST3, PPP1CB, GALK2, TUBG1, RHBDD1, ST6GAL1, CYFIP2, RPN2, SRSF4, ARV1, AKT1, TOMM22, MCF2L, ZBTB32, TMEM268, UNC13A, TBX10, YARS1, GJD4, NDUFS7, ACOT8, ACTA2, ZFP3, CYP4F8,
TIMM17B, SLC17A7, PLSCR3, CERK, APOLD1, GGCX, ZNRF2, PDE12, POLR2L, PEX11B, DCAF7, ACBD4, IDH3G, PDSS2, ASCC2, OGA, HELZ, VWDE, TMEM131, PPP1R12B, CD46, ARFIP1, ORAI1, ZNF493, TP53I11,
EPRS1, FADS2, TRIM26, ITPKA, LPCAT1, TMEM97, MAN2B2, NMRK1, CHKB-CPT1B, CABIN1, MORN4, PPFIA3, TEX261, SYNGR3, ZFAND5, RETSAT, SPMIP8, ZNF302, FBXL12, LSR, TPP1, FFAR3, SMIM14, SMAD2, MED29,
OCRL, DTX1, UPF2, MRPL20, SWSAP1, TM7SF2, THAP11, ARHGDIA, TIPE1, HDAC5, TSC1, SLC25A37, KLF6, DNAJB1, XPO5, PKNOX1, IQSEC2, SYPL1, SMAD3, ERG28, HSPE1-MOB4, FKBP2, ENDOD1, DUSP15, DPF1,
GXYLT2, TUBB4A, RANBP6, ZNF93, GTPBP2, TMEFF2, ZNF764, ASTL, PIERCE1, ACAP2, SLC8A2, LIPT2, NPL, AHCYL2, VPS13B, INAVA, MOG, STK38, ABCG4, SGSM3, EXOC8, NLRX1, ADAMTSL5, RIN1, MYO7A,
STRN4, LGALS2, FLYWCH2, FBXO36, TIGD6, PTPN11, ZNF827, METTL13, FANCG, ELF4, DNM1L, RRP36, LYSMD3, SGF29, KCTD21, NFATC3, C8B, TGM2, SSRP1, DUSP10, TBC1D2B, KMT5C, ADIPOR2, ACBD3, ANKFY1,
LAMTOR5, NUP42, NDUFS1, POLR3G, ZBTB47, BCL6B, RBM15B, NTRK1, TSC22D3, TMEM94, TCF7, ODF2, CASP7, CSNK1D, CACNA1E, TICAM2, LARP4B, KCTD7, PCIF1, TMEM40, CYB561D1, KIAA1143, IL17RA, MAML1, MT1M,
ZNF878, VASH2, PSENEN, ATXN7, ZNF395, CPLX2, ARL6IP4, ARL16, TM7SF3, IL40, ATG16L2, TP53INP1, QKI, ITGB1, CIT, PLD1, PTPN14, PLCD3, SCNN1G, CELF1, ATP6V0D1, SPRY2, MPLKIP, TMEM271, LRP1B,
SAT1, TRIM66, WASL, MYL4, CH25H, C2CD2, DLX1, SAMSN1, CLHC1, RAB11FIP1, PGLS, EGFL7, BRD3, CTNNBL1, PPP1R21, ZAR1L, ABHD14B, PEBP4, ZNF639, LIMD1, POLR1B, SLC26A11, SCN8A, NSD3, OSBP2,
ZBTB37, TRIM32, REXO1, DPP3, PIGBOS1, TEP1, NLGN2, FGFR4, GFAP, EPB41L1, SSBP4, HNRNPH3, ITPR2, KDM3A, SHF, HAUS2, RBM33, PITRM1, RAB11B, NFE2L2, INO80C, AANAT, ECI2, ALKBH5, KLHL9,
ACTN3, SLC1A5, USP39, AHSA1, SNAPIN, ALX4, KCTD3, HK1, NAPA, GPT2, PPP1R14B, PPIB, GNB5, FGF21, LTO1, PIP5K1C, MYL6, PA2G4, CDT1, MFNG, GPD1, SGK2, TTLL11, SPATA2L, NPRL3,
SCAND3, ZNF280D, ARHGEF15, ZNF35, DOP1B, SRSF6, EID2, SIRT2, CEP43, ATRIP, SPC24, APOBR, ACBD5, RCOR1, TBC1D10B, TUBE1, TET3, SLC25A18, ELOVL6, HNRNPUL2-BSCL2, PRR3, EGFR, ZNHIT1, RUNX1, NCLN,
MZB1, NR2C2AP, NUDT16L1, HSPB7, PLAG1, SYNPO, PGAM1, HAPSTR1, PWP1, GNAL, TMEM184B, ADNP, SAMD14, H2AC6, EEIG1, EPS15L1, PITX3, USP15, SMARCD2, TRIM35, ORMDL3, OSGIN2, GOLT1B, TMEM115, KDM6A,
UBC, EML2, LDLR, PACS1, NEMP1, TRAF4, STPG1, ADAP2, PEX13, UNC5B, CCDC25, KCTD10, KRTAP12-1, TIGD1, MBOAT7, HYCC2, GHRH, DEPTOR, PACRG, ATAD2B, NCR2, BCL10, IDH3B, SIRT3, NDUFA6,
TBP, RCSD1, LGMN, AKAP8L, PACC1, TIA1, CHMP4B, ACP6, RAC3, DLG2, SCRN1, ZEB1, TPD52L1, COMT, PLCD1, ZNF687, B3GALT6, RGS14, MROH8, SCCPDH, BNIP3L, COLEC11, PCNT, PPIG, SLC6A19,
PPA2, QSOX1, EIF2B3, USP3, PAXIP1, YWHAQ, CDIN1, GADD45B, ZNF182, HTD2, GEMIN4, CNR2, ADRA1D, PRPF40B, PRCP, CHD8, HRH1, THAP1, FEZ1, NUBP2, AFF3, PTK2B, MXD4, ICAM2, PNKP,
JAK2, CELF5, ACER1, NIBAN1, PRR5-ARHGAP8, NUDT19, NOC4L, LIPA, RASGRF1, UBE2M, FGF9, CCDC127, SAMD4B, DNAI4, ARID5B, ARL4A, CYB5R3, PBLD, CPAP, UBQLN4, NEDD8-MDP1, GAS2L2, PDCD2, MAP3K20, SEC11A,
E2F4, TGFB1, SLC25A13, YKT6, ANKRD24, NAA38, NXT1, CCAR1, GRK6, ZNF329, SNX10, FBXL9P, GDAP1, KLLN, XRN2, SIPA1L3, SPTBN5, GNAO1, MRPL57, TTC7B, ESR2, LAPTM5, PURB, IPO9, FBXL3,
COXFA4L2, RALBP1, UBA1, TADA1, ZKSCAN3, NIFK, ACAD8, PTPN22, HES7, TTF2, IL21R, MICALL2, WBP4, FAS, DNAJC11, NOA1, IFI35, NIN, KCTD2, NR6A1, ALG12, NLRC3, ZNHIT2, CEP85, CDH17,
RNGTT, POMK, FBXO5, EXOC2, SDF4, KIF22, PPP5C, PTPRH, PLGRKT, NUP88, MBP, MSH5, ANKRD33B, PTPN21, CCDC194, PIK3C2B, HOXB3, SRF, TSLIG1, HNRNPR, SDK1, NR1H3, YIPF6, HOMER3, MARCHF3,
NADK2, S100PBP, PLD4, BSND, UBE2F, MAZ, PTGES2, ATXN7L3, FMO5, OCSTAMP, FAM3C, ELP5, RCN2, NFKB2, ZNF326, MED13, AP3S1, MRPS25, TRDV3, BOLA3, PLEKHA2, LENG1, TOP2A, MED8, CEP89,
AP4M1, SLC66A1, PCM1, DEF6, SACK1D, FAM111A, AHDC1, APMAP, ADA, MNT, SIVA1, HSPA14, SPTB, DET1, SFR1, ZPR1, UQCC6, ESRP1, GAK, TLCD1, SLC49A4, POLR1F, ID2, GET4, STKLD1,
ZNF449, ANO3, KLHDC10, TMLHE, CLIC3, DPY19L4, OSGIN1, ANKRD40, DNMT3A, STRBP, DCTN5, ADRM1, LRRC26, FKBP3, RHBDF1, COX5B, LRRC14, KIF18A, SUGCT, PLOD2, BRK1, ALDH6A1, MRPL1, PRMT9, ATP5MC1,
SLC35B1, ARL5B, FAM89B, RNMT, KCNAB2, CCR10, TLCD4-RWDD3, TEPSIN, SLF2, CFAP157, NDRG2, SLC5A5, MRPL52, WDR54, HIKESHI, ANKRD54, ARF4, LNX1, EXOSC6, NCOR2, PARP15, RC3H2, DEPDC1B, POLRMT, TMEM201,
LTBP1, BDH1, PAQR5, FAM131A, SMG6, LCAT, SLC16A6, ARHGAP21, DIPK2A, LATS1, SMARCA4, TRIM33, CCT3, LAMA3, CNTRL, CCDC85A, ILF3, PUM1, PLPP3, EXOC3L1, KHDC1, PNRC2, ASPHD2, CAPN15, RAMP1,
CAMSAP1, DAXX, ASL, ITGB7, SENP5, GOLGA3, ZMYM2, CLEC4G, ZYX, ANKRD62, SPA17, SLC25A16, ELMOD3, PHYHD1, WDR47, SRSF5, BTBD9, PAXBP1, SLC19A2, DNAJC30, GCGR, PRR5L, SLC44A1, RSPH3, ARL8B,
ARID1A, PEPD, CRACR2A, SLC25A1, PRKCI, CCER1, WASF3, MRPL18, NANP, KAT6B, ZBTB35, DLL4, PRPF18, RPL13, RFC1, CNOT4, PTPN1, SCN4B, R3HDML, FBF1, TDRD10, BCORL1, MTHFD1L, CNBD2, BLM,
FPGS, PUSL1, ZSWIM5, COMMD1, CREB3, RCC1L, JAGN1, RABGGTB, CABP4, TRIM36, ANKRD36, PDHA1, SPEG, PAK6, GARS1, TMED7, RAPH1, DARS1, DHX8, TNFSF9, MAP2K3, CLEC7A, AP1B1, PUS7L, GRB2,
PSMD11, ZNF626, PLPP5, CALCOCO2, KIFC1, ATP2C2, AP1G1, NTN3, LRSAM1, CACNG7, COMMD7, SLC4A11, WDR1, ZFAT, CIBAR2, USP10, UBE2Q1, ICAM1, RNF115, IPPK, XTBD1, ANKRD42, EPN3, PGR, CYP20A1,
KIAA1958, CIAO2A, TRPC4AP, CDKN2D, CAMKK2, PKN2, EPB41L2, ORC4, SLFN11, PPIH, NCAPH2, GORASP2, GMCL1, ENTPD2, PRSS16, CARD11, HECTD4, GVQW3, SLC25A19, KCNMB1, ADD3, RTF2, EDEM2, RAB24, RNF4,
SUMF1, ATP13A2, RALGPS1, CCDC92, ST7L, BMI1, FAM227B, SLC2A6, SLC12A4, PSMC1, CLUL1, TRPM4, FZD4, ZNF350, SEC22B, PIGM, ZKSCAN5, ZBED6, EPC1, PLEKHA6, MSANTD2, AKNA, SNX1, LATS2, STX12,
FEM1B, ATP6V1B2, PRDM10, SERPINH1, ABCC1, CDK11B, KCTD9, NR4A1, ZNF195, ZNF503, SNRPD3, MRTFA, CCDC33, TOMM70, PKMYT1, HNRNPA2B1, DRC12, LRFN1, RUSC1, UNC50, FBRS, DOLK, ZNF670-ZNF695, CD74, PCBP1,
DMRTC2, RBX1, MTBP, TMEM243, THUMPD2, PRRT2, WASHC5, DHRS1, C4orf46, HPF1, BRD3OS, PEBP1, FBXO38, VPS35L, MS4A7, CRCP, LRP4, LIFR, PAX6, CALM1, HMBOX1, CSKMT, UAP1, COL27A1, AIMP1,
GOLGA5, HEATR1, DYSF, RCN1, KAZALD1, URM1, BIRC6, ARHGAP26, LRRC59, SYMPK, CCN3, EID1, CDK5RAP2, CTF1, TSEN54, ABCF2, IGFBP3, SSBP1, WDR93, OSM, FAM228B, CD274, COG3, ATP1B3, CTSF,
KHDRBS1, APC2, ATF3, N4BP2, SCLY, ALDH16A1, JMJD7, CCDC192, RAPGEF6, RPS10, TRAF2, SUFU, DCPH1, BUB1B, HOXA6, LILRB1, ATP5MF-PTCD1, APTX, CFAP126, ZDHHC5, UBE3D, AKR7A2, PERCC1, NEMF, ENHO,
NUP133, YJU2B, ERCC3, GEM, MRPL9, SPOCD1, PARP16, BCL11B, AGPAT2, ZNF527, NUP214, IKBKB, NUDT2, IRF2BP1, TSPAN4, CTCFL, ACO2, GIMAP8, TMEM62, ZDHHC3, GABPB1, RPUSD2, NEUROG2, RRAGA, SH3GL1,
CYCS, DGKG, SYNGR4, NRF1, FASTKD4, EXOC3L4, COA6, USP4, USF2, RPL24, UBE2S, LRCH3, DCP1B, TNRC6B, ZNF771, FAF1, KCNC4, TNKS, ZNF354B, ENPP3, SLX4IP, DEPP1, TEX2, BAG6, VPS33A,
BIVM, NIPAL3, STAT5A, PORCN, VPS9D1, FBXO22, INSIG2, SEMA6C, ABCC10, SEMA4B, HEYL, OTUD7A, RASGEF1C, IZUMO4, TMEM38A, BRCA2, TWF2, NCAPD3, WIPI2, ILK, B3GAT3, OSBPL7, TGS1, ERMN, ASPH,
CUX1, ZFYVE1, SGK1, PACSIN2, CARS2, WNK2, THSD4, UBIAD1, LMAN2, CRYBG3, LMNB2, POLR2I, STARD3, MIA3, ERMP1, PAQR7, APOO, C6orf120, GYS1, DNAJC25-GNG10, ST6GALNAC4, CAMKMT, TMEM263, SPTLC2, SNRPB2,
ZBTB4, NHERF2, ARRDC3, MYRF, NEK4, ATG7, ERCC1, PODNL1, VAT1, FBXW5, STMP1, TRIB1, GTF3C1, RCOR3, PLLP, MTERF3, GPRIN1, UBE2K, ZBTB5, AP3B2, ODAD1, TRIM69, CCPG1, CCDC12, NHP2,
TMEM37, STX16-NPEPL1, TMED9, TFE3, CBFA2T2, NUDT18, PANK3, NR4A2, YIPF2, REXO2, JKAMP, P2RY1, MIB1, BOLA1, VTA1, IL7, KLHL35, PALS1, ANKRD35, SLC8B1, TRAPPC12, ATG13, RO60, PLK3, UBAC1,
GMEB2, HSPA1A, CXCR4, RBBP4, CNIH1, CYSRT1, CILP, HEATR5A, NAA35, RIC8A, NIPSNAP1, PVALEF, PRXL2C, PHF5A, TMEM223, SRP68, FOSB, P4HA2, KLHL18, COXFA4, ZNF671, ZFAND6, MIMS1, CDC42SE1, MTA2,
VPS18, DAO, TRABD2A, KCNH2, LZTS3, ZNF569, RHEBL1, CINP, FBXO2, TRMU, CRELD1, BCL9, NUP98, CHPF, PSME1, TMT1A, F5, CTBS, PCDH1, NEDD8, HSPA1L, SLC29A3, SMPDL3B, CENPU, PEX10,
IL2RB, DGCR8, C19orf38, GAB2, GPR137, C4orf36, ITGB8, VILL, PYURF, TMCC3, H2BC12, POP1, PCCB, KLK8, MRPL43, TMEM42, IFITM2, NFS1, CREB1, LAT, IL6ST, FCER2, E4F1, BBIP1, KNOP1,
ASAP3, UBE2R2, SULT2B1, BLOC1S5, PPP6R2, PHYH, LIMS2, GLMN, SLC37A2, IL34, SPOUT1, TSLIG3A, SEC31A, ELAVL3, BRD2, TAF6L, BBS2, SLX4, DDX46, EML4, COA4, ZC3H12D, FOXO3, C1orf159, CD81,
IFI30, CLK3, TPGS1, C2orf76, ZNF24, TSPAN31, ZMYND12, TUSC1, TSPAN16, TYSND1, USPL1, ILF2, KCNH3, SLC60A2, STX18, SLC30A5, EIF5A2, RNFT1, LRRC4C, SHARPIN, COQ4, LIN7B, ZNF785, KIAA2013, ZNF649,
TMEM50A, STPG3, VAMP2, TTC5, BRAT1, RFC3, COQ9, TGM6, FNDC3A, TRIP13, CD79B, HOXB5, TMC4, SFI1, TYRO3, CCT2, EIF5, COQ3, ICA1L, GLIS2, PPFIA1, FOS, LY6G6E, CDK9, OR51E2,
DHX58, TPST2, TULP2, C18orf21, SMYD5, ALS2, RHCE, CLASP1, ZNF488, PPP1R1B, PIGO, HSPD1, ACTR10, NEURL4, NME3, KCND1, LYL1, TNNI3, MFF, BICRAL, TTC12, LRRC34, CCDC69, FCHO1, IFITM1,
FST, RHBG, PLXNC1, VIPAS39, ENGASE, SPATA24, PRKAB1, GINS4, TMEM275, GFPT1, ENO3, KRTAP5-10, FANCC, TRAPPC5, GLRX2, PMVK, ZNF441, SRP9, KLHL6, ACVR1B, SYTL4, GPC3, MISO1, GMEB1, BAX,
SLC4A5, WSCD1, TTL, SNAPC5, SAXO5, C15orf40, DDX49, ECD, SGMS1, CCN5, FXN, MMP23B, PBX4, POLD4, SEC14L1, CAMSAP3, PACSIN3, OSCAR, TINAGL1, MAST3, GPATCH2L, ERBB2, SCGB1D2, CHCHD1, HSD17B14,
HSPA1B, ZNF174, TBXAS1, CAMK2D, DDX6, DIO2, CD72, TKFC, MYO1C, ITPKC, FHIP1A, ISY1, ARHGAP30, FZD1, ZNF367, KIRREL3, CCNYL1, MED15, MRPS11, ZFHX2, PLK5, ATAD5, RUFY4, NKIRAS2, CCDC71L,
EPB41, MYO1G, NMRAL1, PRKAG1, GATA5, CORO1C, HSDL1, PROSER1, TBC1D4, CPSF2, CD226, CTIF, NAT10, CIRBP, AGO3, C9orf43, MTHFD2, RUNDC1, KIAA1671, SRRM5, TRAPPC2, CYREN, APEH, ENG, SACK1E,
MRPL49, TANGO6, GLYR1, DPY30, NAP1L4, SAMHD1, TBC1D2, BCR, TGFBR3, RGS19, POMT2, TBX2, TCAP, NANS, SAPCD2, MBNL3, IL2RG, KANSL1, ARPC4-TTLL3, CNOT8, CCDC61, PDLIM7, IPO4, ZNF628, KLK10,
GLRX5, H2BC11, INO80D, SYT12, PDIA4, PIK3C2A, NR2E3, GAN, H6PD, SHBG, ARHGAP22, PNPLA6, SCML2, CCNI, SYBU, IER5L, TNFRSF14, RAP2A, PET117, STOML1, PPP1R15B, NUP58, CYGB, FXYD2, B4GALT1,
GPATCH4, SMARCAD1, CERS4, AKNAD1, DHX16, FGD2, RPS19BP1, SYNGR2, PJVK, POFUT4, BEGAIN, NR2F6, TLCD4, PTPN6, TESC, CTSD, FAM47E, CAVIN3, TATDN3, SPATA2, GTF2E2, AIPL1, RPS7, CNNM4, ZNF706,
UBXN6, CORO2A, RBM22, GNAQ, SLC39A6, ZBTB48, ZNF335, FAM120AOS, ADGRB1, SPG11, AP4E1, FLT3LG, NKX6-3, COPG1, CIMIP5, MIS18BP1, APOE, CEPT1, ZBTB7A, EPHX1, APOM, SEC22C, ARID1B, IRS2, ABHD15,
ODC1, C9orf72, PLA2G15, USP19, C9orf40, POLR2M, PGPEP1, NFKBID, DDX55, BIRC5, RALGAPA2, TMX2, DDIT3, IRAK1BP1, NR1H2, CPSF3, POLR1E, PAPLN, GRIN3B, IL17RC, MEX3B, SHC2, GRAMD2A, FGD6, EXO1,
ADSS2, MEMO1, GALNT7, FBXO6, TTBK2, EIF1, TRAF3IP3, DNAAF10, DOCK6, MTRFR, GLCE, SNAP29, GTF2E1, COL8A2, PPCDC, OLFML2B, DDX51, PDLIM4, ZNF432, ERAL1, ETFA, RSPH14, ZNF839, MALT1, XRCC4,
VNN3P, DEF8, ZFP36L2, PACS2, RTN4RL1, MRPL58, CARNMT1, DALRD3, PARP3, ZBTB18, DAB1, PRDX5, SLC17A5, ALAS1, RFX3, SRSF2, PIK3R2, EML3, CCNG1, SCP2, NOM1, ACP2, C6orf52, DNAH2, CCT6A,
NHLRC4, PPM1G, GDPD1, RIN3, JMJD1C, PIDD1, DENND2D, PEX39, RPL9, XPC, TCTA, PCNX3, ZP3, NDUFAF5, ZNF621, TMEM120A, SLC4A8, PKM, KRTDAP, DNAJC24, PLA2G6, RPS6KA5, FOXA3, RHAG, SLC5A3,
PVALB, PLCB3, TYW5, PPP2R5C, FAM110A, LIN54, CDC42BPG, C1orf174, FBXL8, ELK1, SHOC2, SPRED2, ACSL4, SLC6A12, BMAL1, TMEM54, LRRC46, HAUS4, RPS20, FBXW7, SAC3D1, SORCS2, YWHAG, FGGY, AZI2,
MNX1, RELL1, KRABD3, KRT8, PRDX1, NOXO1, NLE1, KNL1, ZNF273, NUMA1, UBTF, SDCBP, SHPRH, ACTG1, TTC22, STX1A, HUS1, CDK17, KCNH4, DNALI1, ATF7IP2, NUDT17, REEP2, ZNF283, EEF1AKMT2,
ZNF189, IGLV4-69, DHX57, CTNNBIP1, SLC26A2, TBL1X, HRCT1, GPI, ANO8, POC1A, PDCD10, DNAJC16, IL17C, PRIM2, SYNGAP1, CASP9, BNIP3, PPARGC1B, VAV2, CFAP73, HAAO, MRPS15, GPBP1L1, CCDC117, KCNN1,
SPRTN, RPAP3, FBXO42, MTF1, SLC33A2, MTERF4, SERPING1, RBM4, CKAP5, CHAC1, ZNF530, SSBP3, UMODL1, CCDC157, COXFA4L3, DAD1, SPACA5, TMOD1, ZNF385C, FAHD1, STX16, NUAK2, ANKHD1-EIF4EBP3, CDC6, RPL10,
CLSTN1, PRUNE1, MARCHF8, RPP25, CRIPAK, IKBIP, NCF4, PER2, ZNF117, GYPC, CCAR2, CPOX, PRTN3, STK17B, ARL6IP5, GIPC1, SGCE, SLC25A23, MCM10, PELO, DDX41, AKAP7, EFCAB7, RWDD2B, SPIDR,
MAIP1, LDHB, CFAP20, ERICH6, LCA5, BMERB1, ZNF181, FXYD6, AP3M1, ZNF408, SLC6A20, AGO1, BCL9L, SLC38A10, LCN15, PRRT1, BCL2L12, LRIT3, FAM168B, UPF3A, MAN2A1, IRF8, TSPAN18, CCDC159, OAZ1,
CENPP, RNFT2, AQP6, MRPL54, VPS29, NOG, CGRRF1, RAC2, NKX3-2, NELFB, ARPC4, GOLGA1, BORCS8, SKIC3, SYT14, PANK2, GPBP1, ACTR1B, RIMOC1, GLIPR1L2, C5orf24, RAP1B, MAP3K5, CXorf38, PPP1R3D
